Organism: Homo sapiens
Source: miEAA, GO Annotations indirect mature

microRNAs (126):
hsa-miR-30c-2-3p hsa-miR-6895-3p hsa-miR-6812-3p hsa-miR-6827-5p hsa-miR-18a-5p hsa-miR-3689c hsa-miR-324-5p hsa-miR-30b-3p hsa-miR-130a-3p hsa-miR-5699-3p hsa-miR-544b hsa-miR-6778-3p hsa-miR-7-2-3p hsa-miR-6818-3p hsa-miR-520g-3p hsa-miR-4303 hsa-miR-186-3p hsa-miR-93-5p hsa-miR-4430 hsa-miR-4684-5p hsa-miR-4691-5p hsa-miR-34a-5p hsa-miR-486-3p hsa-miR-6721-5p hsa-miR-195-3p
hsa-miR-1267 hsa-miR-125a-3p hsa-miR-193b-3p hsa-miR-6732-3p hsa-miR-301a-3p hsa-miR-1-3p hsa-miR-887-5p hsa-miR-593-3p hsa-miR-6821-3p hsa-miR-1827 hsa-miR-8055 hsa-miR-130b-3p hsa-miR-3652 hsa-miR-4300 hsa-miR-3666 hsa-miR-18b-5p hsa-miR-122-5p hsa-miR-92a-2-5p hsa-miR-4735-3p hsa-miR-221-3p hsa-miR-3934-5p hsa-miR-610 hsa-miR-4524b-3p hsa-miR-6726-5p hsa-miR-615-3p
hsa-miR-4649-3p hsa-miR-873-5p hsa-miR-4421 hsa-miR-129-5p hsa-miR-6780a-5p hsa-miR-367-5p hsa-miR-3619-5p hsa-miR-10a-5p hsa-miR-4524a-3p hsa-miR-6826-3p hsa-miR-378a-5p hsa-miR-3921 hsa-miR-339-5p hsa-miR-106b-5p hsa-miR-3689a-3p hsa-miR-3151-5p hsa-miR-1224-3p hsa-miR-92a-3p hsa-miR-935 hsa-miR-16-5p hsa-miR-484 hsa-miR-6788-5p hsa-miR-106a-3p hsa-miR-106a-5p hsa-miR-5690
hsa-miR-203b-3p hsa-miR-7158-3p hsa-miR-7977 hsa-miR-3689b-3p hsa-miR-6887-3p hsa-miR-7-1-3p hsa-miR-2276-5p hsa-miR-4301 hsa-miR-1260b hsa-miR-890 hsa-miR-761 hsa-miR-30c-1-3p hsa-miR-4653-5p hsa-miR-150-5p hsa-miR-6790-3p hsa-miR-483-3p hsa-miR-10b-5p hsa-miR-6864-3p hsa-miR-7-5p hsa-miR-4680-5p hsa-miR-99b-5p hsa-let-7b-5p hsa-miR-6090 hsa-miR-6751-3p hsa-miR-6779-5p
hsa-miR-1199-5p hsa-miR-640 hsa-miR-764 hsa-miR-520h hsa-miR-3672 hsa-let-7e-5p hsa-miR-1182 hsa-miR-4295 hsa-miR-222-3p hsa-miR-17-5p hsa-miR-3156-3p hsa-miR-3135b hsa-miR-6792-3p hsa-miR-5591-5p hsa-miR-532-3p hsa-miR-920 hsa-miR-6795-3p hsa-miR-301b-3p hsa-miR-454-3p hsa-miR-3650 hsa-miR-3689d hsa-miR-4635 hsa-miR-218-5p hsa-miR-4293 hsa-miR-1273h-5p
hsa-miR-504-3p

microRNA set: mitochondrial membrane organization (GO:0007006)
